# pharyngeal arch 2

Organism: Danio rerio
Source: FishEnrichr library Phenotype GeneRIF Predicted zscore
Set type: genes predicted for the term from their co-expression with genes already linked to it

Genes (94):
ackr3b, adgra2, adgrg6, ajuba, akt2, amotl2a, and1, and2, angptl2b, arf1, atp1a1a.2, bhlha9, boc, cdh2, cdon, cemip2, cfl1l, cnn2, col12a1b, col18a1a, col1a1a, col1a1b, col4a5, col4a6, creb3l2,
cxcl12b, dld, dlx3b, dusp6, ednraa, egfl6, ephb4a, ephb4b, fbn3, fgf3, fgfr1a, fgfr2, foxc1a, foxc1b, foxi3a, frem1b, frem2a, frem3, fzd2, fzd7a, gas6, gli1, gli2a, gli2b, grhl1,
hapln1a, hes1, hmcn2, hoxc9a, igf2bp1, ism1, itgav, jam3b, klf6a, krt8, lama5, lamb1a, lfng, mmp11a, mmp14a, myh9a, net1, notch3, nrarpa, ntn2, pard6gb, pax9, pdgfra, plod1a, prdm1a,
ptch2, rhbg, rock2a, rpl5a, slit3, smo, sox5, sox9a, sp9, sulf1, thbs4b, vap, vclb, vwa2, wls, wnt5b, yap1, ybx1, znf503
